Organism: Homo sapiens
Source: Harmonizome dataset HMDB Metabolites of Enzymes
Set type: metabolite
Association: protein-metabolite associations by manual literature curation
Measurement: association by literature curation

Genes (34):
- APOA1 (apolipoprotein A1)
- APOA4 (apolipoprotein A4)
- APOA5 (apolipoprotein A5)
- APOB (apolipoprotein B)
- APOC3 (apolipoprotein C3)
- APOE (apolipoprotein E)
- CD36 (CD36 molecule (CD36 blood group))
- CEL (carboxyl ester lipase)
- CES1 (carboxylesterase 1)
- CETP (cholesteryl ester transfer protein)
- CPT1A (carnitine palmitoyltransferase 1A)
- CPT1B (carnitine palmitoyltransferase 1B)
- CPT2 (carnitine palmitoyltransferase 2)
- DGAT1 (diacylglycerol O-acyltransferase 1)
- DGAT2 (diacylglycerol O-acyltransferase 2)
- LIPA (lipase A, lysosomal acid type)
- LIPC (lipase C, hepatic type)
- LIPE (lipase E, hormone sensitive type)
- LIPF (lipase F, gastric type)
- LIPG (lipase G, endothelial type)
- LPL (lipoprotein lipase)
- MGLL (monoglyceride lipase)
- MOGAT1 (monoacylglycerol O-acyltransferase 1)
- MOGAT2 (monoacylglycerol O-acyltransferase 2)
- MOGAT3 (monoacylglycerol O-acyltransferase 3)
- MTTP (microsomal triglyceride transfer protein)
- P4HB (prolyl 4-hydroxylase subunit beta)
- PLB1 (phospholipase B1)
- PNLIP (pancreatic lipase)
- PNLIPRP1 (pancreatic lipase related protein 1)
- PNLIPRP2 (pancreatic lipase related protein 2 (gene/pseudogene))
- PNPLA3 (patatin like domain 3, 1-acylglycerol-3-phosphate O-acyltransferase)
- PNPLA4 (patatin like domain 4, phospholipase and triacylglycerol lipase)
- SLC27A1 (solute carrier family 27 member 1)

Gene list: TG(20:1(11Z)/20:4(8Z,11Z,14Z,17Z)/24:1(15Z))
Link: http://www.hmdb.ca/metabolites/HMDB50778
